PMC5788601-oncotarget-09-1813-s002.docx-1-GENES IN LOSS REGIONS IN DM Vs Controls N 217 DMPK
Homo sapiens, Enrichr library Rummagene kinases

Study: PMC5788601
Set type: gene sets mined from supplementary tables of open-access papers
Resource: https://rummagene.com/

Genes (61):
SHOC1, CARNMT1, GCAT, GADD45G, CDK20, ASTN2, ERCC6L2, GKAP1, CDC26, GCNT1, ERP44, COL27A1, PALM2AKAP2, BAAT, WHRN, FOXB2, ANKRD54, FRMD3, CTSL, FSD1L, ALDOB, CDC14B, ALDH1A1, ACTL7B, GALR3,
AKNA, FKTN, ANXA1, AGTPBP1, DAPK1, FANCC, CCDC180, DNAJC25-GNG10, GAS1, CTSV, CDC14C, EPB41L4B, GGA1, ALAD, BRINP1, EIF3L, ABHD17B, EHMT1, BAIAP2L2, DNAJC25, CTNNAL1, S1PR3, FAM120A, CEP78, FKBP15,
ABCA1, CYLC2, ACTL7A, CACNA1B, AMBP, BSPRY, GDA, PRXL2C, BARX1, FRRS1L, ABITRAM
